Organism: Saccharomyces cerevisiae
Source: YeastCyc, ConsensusPathDB

Genes (7):
PGI1, SUC2, EMI2, HXK2, HXK1, NGK1, GLK1

Pathway: sucrose degradation III
